Gene set: GOBP_NEGATIVE_REGULATION_OF_MUCUS_SECRETION
Species: Mus musculus
Database: MSigDB 2026.2.Mm, GO biological process
Description: negative regulation of mucus secretion
Exact source: GO:0070256

Members (6):
- Ada (adenosine deaminase)
- Adora1 (adenosine A1 receptor)
- Ptger1 (prostaglandin E receptor 1 (subtype EP1))
- Ptger2 (prostaglandin E receptor 2 (subtype EP2))
- Ptger3 (prostaglandin E receptor 3 (subtype EP3))
- Ptger4 (prostaglandin E receptor 4 (subtype EP4))
